Organism: Homo sapiens
Source: Harmonizome dataset DisGeNET Gene-Disease Associations
Set type: disease
Association: gene-disease associations curated from genetic association studies
Measurement: genetic association by data aggregation from genome-wide association and other genetic association studies

Genes (8):
CACNA1A, SLC2A1, ADCY5, SLC1A3, TANGO2, ATP1A2, ATP1A3, TBC1D24

Gene list: Alternating Hemiplegia Of Childhood
A hemiplegia characterized by recurrent episodes of temporary weakness or complete paralysis on one or both sides of the body. (Human Disease Ontology, DOID_0050635)
Link: https://www.disgenet.org/browser/0/1/0/C0338488
